Organism: Homo sapiens
Source: ChEA3 tissue library, pancreas
Content: genes co-expressed with the factor in samples of this tissue

Co-expressed genes (300):
RP11-63A23.2, SCGB2A2, RP11-126M14.1, YTHDF2P1, NDUFAF4P1, RPL23AP63, OGFOD1P1, RPL22P19, ELOCP22, ANGPTL5, LRRC72, CTC-281M20.3, ARL2BPP10, AC009518.3, RP4-562J12.1, HMGB1P32, OR2U1P, FRG2HP, RP4-799G3.2, AC009518.2, RP11-515C16.1, RP11-758G22.2, XXBAC-B476C20.10, NUTF2P4, MGAT4D,
MTND5P7, METTL21C, SLC9B1P2, MTND4P7, RP11-449I17.9, POTEB2, RP11-39E3.5, RP11-670E13.3, SPANXD, SLC9B1P4, HNRNPA1P19, RP11-488L18.6, RP11-9M16.3, CRYGC, OR1K1, FRG1KP, RP11-344N17.9, RP11-378J18.6, GAPDHP42, NLRP13, ERICH6B, CTBP2P2, FAM209A, AP000925.2, ZNF101P1,
UBA52P5, POU5F1P5, RP11-483E23.3, MGAT4EP, RP11-114F3.5, SPANXN1, SETP10, SPANXN5, RP11-167N24.3, IL3, RPL35AP33, RP11-366M4.15, FRG2DP, HMGB3P11, RP11-72K17.2, RP3-354N19.3, RP11-391J13.1, RP4-631H13.4, FDPSP3, UBBP2, NT5CP1, RFTN1P1, SGCZ, AC116050.1, AC010150.1,
RP11-235P11.1, SUB1P2, RP11-974F13.1, RP11-423E7.1, LRRC43, BLZF2P, OR51B2, KRT18P24, RPL12P43, H4C1, RP11-390G14.1, RP11-236P24.1, TMEM247, AP000350.6, ATP5MKP1, CTA-242H14.1, ACTBP8, RP11-4M23.4, NDUFAF4P4, ADAM5, RP11-844G16.1, MTCO3P9, HTR2C, RP11-114G11.3, ZPBP,
SLC47A1P1, RP5-1052I5.2, RP13-638C3.6, RP13-213K19.1, CROCCP4, C11orf87, RPL12P28, ATP2B3, SHC1P2, PLGLA, CTD-2372A4.1, RPL21P10, HNRNPA1P72, AC005730.2, DFFBP1, RP11-467H10.1, NT5CP2, C1DP2, PRAMEF19, RP11-18B3.2, NPM1P17, AC008850.3, RP11-477G18.2, KRT18P15, OR51C4P,
GVQW1, RP11-154P18.2, PNMA6B, OXCT2, SNX25P1, HNRNPA1P11, AC016577.1, RP11-55K22.2, HMGN1P10, RP11-848P1.7, RPL23AP46, CTC-559E9.12, DNAJA1P2, PPIEL, UBA52P6, AC009963.3, SNRPGP4, CHRM4, RP11-252P18.1, CTC-559E9.13, GAPDHP60, AC002310.13, SUGT1P2, SLC6A3, RP11-548K12.1,
TRIM60P14, POTEA, BEST4, ETNPPL, RP4-800M22.1, AC006033.22, CCR9, RP11-216N14.7, RP11-271C24.3, LYG1, LAMTOR3P2, ZNF582, DPPA3P2, SLC7A4, ASMT, POTEH, OXCT2P1, RP11-805L22.2, YWHAEP7, MS4A5, ZNF689, TMEM229A, SNTN, IRX2-DT, ULK4P3,
AC016894.1, RP4-559A3.7, DUXAP7, NANOGNB, GLUD1P2, RPL7AP65, SLC7A13, RP11-480I12.2, RP3-337H4.6, LRRC10, RPL10P15, RP11-114H24.2, ZNF287, SPATA2, RP11-271K11.1, RP11-724O16.1, ASB14, RPL35AP31, AC006153.3, RP11-34P1.1, RPL7AP60, BP-2171C21.6, IL17D, CDRT15P14, NIPSNAP3B,
TXNP6, TMPRSS7, PTGES3P2, GPR42, ERICH6, TP53TG5, CETN4P, MTND1P10, RPL17P51, AP000580.1, GLYAT, RSPH10B2, EPHX3, GUCA2A, HOATZ, LRTM1, RP11-795F19.5, SEPTIN14P8, R3HDM2P2, RP11-613M10.8, HMGB1P4, TTLL9, IQCF1, SHLD2P3, FOXI3,
DEFB124, TASP1, RP11-486G15.1, C12orf71, EIF5AP2, NEURL2, RP11-740N7.4, TMEM117, RP13-130D24.1, ABCG5, BMS1P16, AC002985.3, MTND5P9, CA15P2, RP11-203I16.7, AL355480.3, RSPH10B, CTD-2165H16.3, AQP4, KCNC2, RP11-678L1.1, KANSL2, OAZ2, RFXAP, PCDHA7,
GPATCH3, MTND6P25, ABCC6P2, SDR16C6P, RSPH14, ZNF699, FFAR3, RP11-382D8.5, RP11-534L20.4, DDX53, CTC-287O8.1, HLA-DPB2, AC099535.4, RP11-475E11.9, CTD-2651B20.5, RP11-89K11.1, USP30, VAX2, AC073410.1, FUT2BP, AF131215.1, BEND3P1, OR2A7, RPL7L1P10, RPSAP26,
MINAR2, SEC14L1P1, CORO7-PAM16, RAD17P2, PGAM2, CERS3, C20orf144, PLET1, TVP23CP2, TMEM72, COX6CP1, POM121B, SNAP47, RP11-231P20.6, RP11-106D4.3, RP11-1319K7.1, RP11-195E2.2, RP11-763B22.3, GTSF1, UBTFL8, RP5-961K14.2, RPS23P6, ZNF620, ZNF230, CTD-3105H18.18

Transcription factor: INSM2 (INSM transcriptional repressor 2)
